# regulation of smooth muscle cell apoptotic process

Organism: Rattus norvegicus
Source: Gene Ontology annotations
Aspect: biological process
Evidence codes: IMP mutant phenotype; ISO sequence orthology

Any process that modulates the frequency, rate, or extent of smooth muscle cell apoptotic process.

Genes annotated directly (4):
- Agtr1a (angiotensin II receptor, type 1a): acts upstream of or within, ISO
- Pde1a (phosphodiesterase 1A): involved in, IMP PMID:16514069
- Rbm10 (RNA binding motif protein 10): acts upstream of or within, ISO
- Sirt1 (sirtuin 1): involved in, ISO

Further genes annotated to more specific terms (45):
Adcy10, Apoh, Arrb2, Atf4, Bag1, Cdkn2a, Cftr, Dipk2a, Dnmt1, E2f3, Edn1, Esr1, Foxo1, Gapdh, Gria4, Grp, Gsk3b, Ifng, Igf1, Il12a, Il12b, Lrp6, Lypd3, Map2k5, Mapk7,
Mfn2, Mir1, Mir106a, Mir125a, Mir138-1, Mir138-2, Mir140, Mir17, Mir1a-1, Mir21, Mir210, Mir24-1, Mir24-2, Mir28, Pdcd4, Pparg, Rbpj, Slc7a5, Sod2, Stub1

Identifier: GO:0034391
Synonyms: regulation of SMC apoptosis
Parent terms: is a regulation of muscle cell apoptotic process
Regulates: regulates smooth muscle cell apoptotic process
Child terms with annotated genes: negative regulation of smooth muscle cell apoptotic process (25); positive regulation of smooth muscle cell apoptotic process (23); regulation of vascular associated smooth muscle cell apoptotic process (25)
